# Joubert Syndrome 16

Organism: Xenopus laevis
Source: Alliance of Genome Resources disease annotations
Evidence codes: IEA electronic annotation

A Joubert syndrome characterized by molar tooth sign on brain imaging, oculomotor apraxia, variable coloboma, and rare kidney involvement that has material basis in homozygous mutation in the TMEM138 gene on chromosome 11q.

Associated genes (1):
- tmem138.L (transmembrane protein 138 L homeolog): implicated via orthology, IEA based on TMEM138 (Hsa)

Identifier: DOID:0110985
Synonyms: JBTS16; TMEM138-RELATED CONDITION
Parent terms: is a Joubert syndrome
